Organism: Rattus norvegicus
Source: Rat Genome Database disease ontology annotations
Evidence codes: ISO sequence orthology

Genes annotated directly (1):
- Flna (filamin A): ISO from OMIM; ISO from ClinVar PMID:10982489; ISO from CTD PMID:12612583; 1 more

Disease: otopalatodigital syndrome type 2
An otopalatodigital syndrome spectrum disorder characterized by disabling skeletal anomalies and variable malformations in the hindbrain, heart, intestines, and kidneys that frequently lead to perinatal death in males and less severe phenotypes in females that has material basis in hemizygous or heterozygous mutation in exons 3, 4, or 5 in males or exons 28 or 29 in females of the FLNA gene on chromosome Xq28.
Identifier: DOID:0111784
Synonyms: Andre syndrome; Faciopalatoosseous syndrome; FPO; OPD2; OPD II Syndrome; OPD Syndrome 2
Parent terms: is a X-linked dominant disease; is a otopalatodigital syndrome spectrum disorder
